Kallmann syndrome
Drosophila melanogaster, Alliance of Genome Resources disease annotations

A hypogonadotropic hypogonadism with a defective sense of smell (anosmia or hyposmia).

Identifier: DOID:3614
Synonyms: anosmic hypogonadism; anosmic hypogonadisms; anosmic idiopathic hypogonadotropic hypogonadism; De Morsier-Kallman's syndrome; dysplasia olfactogenitalis of De Morsier; familial hypogonadism with anosmia
Parent terms: is a hypogonadotropic hypogonadism; is a syndrome; is a genetic disease; is a 46, XY Disorders of Sex Development
Child terms with annotated genes: hypogonadotropic hypogonadism 2 with or without anosmia (2); hypogonadotropic hypogonadism 1 with or without anosmia (1)
Evidence codes: IEA electronic annotation

Associated genes (4):
- btl (breathless): implicated via orthology, IEA based on FGFR1 (Hsa)
- htl (heartless): implicated via orthology, IEA based on FGFR1 (Hsa)
- Kal1 (Kallmann syndrome 1): implicated via orthology, IEA based on kal-1 (Cel)
- Sox100B (Sox100B): implicated via orthology, IEA based on SOX10 (Hsa), Sox10 (Mmu)
